GOBP_ASPARAGINE_TRANSPORT
Homo sapiens, MSigDB 2026.2.Hs, GO biological process

asparagine transport

Exact source: GO:0006867

Members (8):
SLC38A5 SLC6A15 SLC38A4 SLC38A7 SLC38A2 SLC38A3 SLC38A9 SLC38A1
